Organism: Escherichia coli K-12
Source: Gene Ontology annotations
Aspect: molecular function
Evidence codes: EXP inferred from experiment; IBA biological aspect of ancestor; IDA direct assay; IEA electronic annotation

Genes annotated directly (1):
- metK: enables, EXP PMID:10551856; EXP PMID:10660564; IDA PMID:6251075; EXP PMID:7629147; 4 more

GO term: methionine adenosyltransferase activity
Catalysis of the reaction: ATP + L-methionine + H2O = phosphate + diphosphate + S-adenosyl-L-methionine.
Identifier: GO:0004478
Parent terms: is a transferase activity, transferring alkyl or aryl (other than methyl) groups
